histone H3K23 ubiquitin ligase activity
Sus scrofa, Gene Ontology annotations

Catalysis of the transfer of a ubiquitin molecule to histone 3 at the lysine-23 residue.

Identifier: GO:0140234
Parent terms: is a histone H3 ubiquitin ligase activity
Aspect: molecular function
Evidence codes: IEA electronic annotation

Genes annotated directly (2):
- UHRF1 (ubiquitin like with PHD and ring finger domains 1): enables, IEA
- HLTF (helicase like transcription factor): enables, IEA
